GO term: intracellular membraneless organelle
Species: Bos taurus
Database: Gene Ontology annotations
Description: Organized structure of distinctive morphology and function, not bounded by a lipid bilayer membrane and occurring within the cell. Includes ribosomes, the cytoskeleton and chromosomes.
Identifier: GO:0043232
Synonyms: intracellular non-membrane-bounded organelle; intracellular non-membrane-enclosed organelle
Parent terms: is a membraneless organelle; is a intracellular organelle
Child terms with annotated genes: kinetochore (108); chromosome (1088); nucleolus (660); lipid droplet (79); centriole (136); aster (5); spindle (299); ribosome (373); cytoskeleton (1727); chromocenter (7); nuclear body (530); proteasome storage granule (1); ribonucleoprotein granule (484); mitochondrial nucleoid (34); contractile muscle fiber (160); deuterosome (4); postsynaptic specialization, intracellular component (4); dynein axonemal particle (18); cytoplasmic lattice (4)
Aspect: cellular component
Further genes annotated only to more specific terms: 4135
Evidence codes: ISS sequence or structural similarity

Genes annotated directly (3):
- CAPRIN1 (cell cycle associated protein 1): is active in, ISS
- FXR1 (FMR1 autosomal homolog 1): is active in, ISS
- ZAR1L (zygote arrest 1 like): is active in, ISS
